oligosaccharyltransferase complex A
Drosophila melanogaster, Gene Ontology annotations

An oligosaccharyltransferase complex that contains STT3A as the catalytic subunit.

Identifier: GO:0160226
Synonyms: OST-A
Parent terms: is a oligosaccharyltransferase complex
Aspect: cellular component
Evidence codes: ISS sequence or structural similarity

Genes annotated directly: part of, ISS (9):
CG31460, CG33303, CG33774, CG9662, Dad1, kud, Ost48, OstDelta, Stt3A
